Organism: Drosophila melanogaster
Source: FlyBase phenotype annotations (phenotypic class, or the anatomical structure affected)

Genes whose perturbation gives this phenotype (2):
- sni (sniffer): sni<1> PMID:40108451
- brp (bruchpilot): brp<+t83.4> PMID:36469518

Phenotype: adult dorsal fan-shaped body
Layers 6-9 of the fan-shaped body (Hu et al., 2018; Kacsoh et al., 2019). This region is involved in sleep regulation (Donlea et al., 2011; Donlea et al., 2014; Qian et al., 2017; Yurgel et al., 2019).
Identifier: FBbt:00049532
Synonyms: adult dFB; adult dFSB; adult dorsal FB; adult dorsal layers of FB; dorsal layers of adult fan-shaped body
Parent terms: is a synaptic neuropil subdomain; part of fan-shaped body
